microRNA set: NONHSAG043429
Species: Homo sapiens
Database: miEAA, NPInter precursor

microRNAs (8):
- hsa-mir-107
- hsa-mir-196a-2
- hsa-mir-206
- hsa-mir-216b
- hsa-mir-320a
- hsa-mir-421
- hsa-mir-6838
- hsa-mir-98
